microRNA set: mir-583
Organism: Homo sapiens
Source: miEAA, miRBase Family precursor

microRNAs (1):
- hsa-mir-583
